Organism: Homo sapiens
Source: Harmonizome dataset GeneSigDB Published Gene Signatures
Set type: PubMedID
Association: gene-PubMedID associations by PubMedID of publication reporting gene signature
Measurement: association by data aggregation

Genes (44):
- IGFBP3 (insulin like growth factor binding protein 3)
- MCM2 (minichromosome maintenance complex component 2)
- U2SURP (U2 snRNP associated SURP domain containing)
- PLXNA1 (plexin A1)
- EPCAM (epithelial cell adhesion molecule)
- MTHFD2 (methylenetetrahydrofolate dehydrogenase (NADP+ dependent) 2, methenyltetrahydrofolate cyclohydrolase)
- APMAP (adipocyte plasma membrane associated protein)
- APP (amyloid beta precursor protein)
- FNDC3B (fibronectin type III domain containing 3B)
- PML (PML nuclear body scaffold)
- MSN (moesin)
- SLC6A8 (solute carrier family 6 member 8)
- VCAN (versican)
- MFAP2 (microfibril associated protein 2)
- AGRN (agrin)
- VOPP1 (VOPP1 WW domain binding protein)
- PFN2 (profilin 2)
- TRIO (trio Rho guanine nucleotide exchange factor)
- ODC1 (ornithine decarboxylase 1)
- HMGB3 (high mobility group box 3)
- CBLB (Cbl proto-oncogene B)
- MET (MET proto-oncogene, receptor tyrosine kinase)
- APOL1 (apolipoprotein L1)
- LAPTM4B (lysosomal protein transmembrane 4 beta)
- DSG2 (desmoglein 2)
- ITGA6 (integrin subunit alpha 6)
- DUSP6 (dual specificity phosphatase 6)
- DAZAP2 (DAZ associated protein 2)
- MYO10 (myosin X)
- TGFBI (transforming growth factor beta induced)
- UCP2 (uncoupling protein 2)
- SOX4 (SRY-box transcription factor 4)
- SERPINH1 (serpin family H member 1)
- BASP1 (brain abundant membrane attached signal protein 1)
- TFRC (transferrin receptor)
- MARCKSL1 (MARCKS like 1)
- IGF2BP2 (insulin like growth factor 2 mRNA binding protein 2)
- ENO2 (enolase 2)
- ATP13A3 (ATPase 13A3)
- PTPRK (protein tyrosine phosphatase receptor type K)
- CDK1 (cyclin dependent kinase 1)
- BGN (biglycan)
- MLF1 (myeloid leukemia factor 1)
- ALCAM (activated leukocyte cell adhesion molecule)

Set: 19525979-SuppTable2
Study: PMID:19525979
Link: http://genesigdb.org/genesigdb/signaturedetail.jsp?signatureId=19525979-SuppTable2
